Organism: Homo sapiens
Source: miEAA, isomiRdb Tissue specific mature

microRNAs (3):
hsa-miR-142-3p, hsa-miR-412-5p, hsa-miR-431-3p

microRNA set: lymph node specific
